GATAD1 (GATA zinc finger domain containing 1) (part 3 of 5)
Homo sapiens, GTRD 20.06

Method: at least one ChIP-seq meta-cluster of the factor in the promoter, -1000 to +100 bp from the transcription start site

Bound genes, continued:
COX7B, TAF8, SMARCA4, RAB31, ZNF473, XPC, MTX3, KANSL1-AS1, CCDC38, SIX2, DOLK, TMF1, CDIPT, ENSG00000254791, LINC01833, CD63-AS1, SNORD48, ATAD2, AC010198.1, PRMT5-DT, AC009560.1, PNRC1-DT, AC068987.2, VTRNA1-1, SLC36A3,
VIPAS39, CEP20, SRBD1, NSMAF, NSL1, APOF, AC015849.2, DISC1, WASHC3, LGALS8-AS1, PPIAP68, LINC02351, SPAG8, MTFR1L, DNAJC1, TUBA3FP, BAZ1A, SLC38A2, TNFAIP3, ENSG00000064489, QTRT1, GTF3C2, ACOX2, FIGN, SMYD2,
RPS16, EPPK1, BCRP2, FAM111A-DT, HCCS-DT, RPL23AP82, AC062015.1, KCNH6, AC127002.2, GTF2A1, PXMP2, ACSF3, R3HDM2-DT, DTX4, NUDT9, ENSG00000237193, PI4K2A, ENSG00000234784, BTRC, ITIH3, DCTN5, ENSG00000235159, BACE1, HELZ, VPS37D,
AMBP, CCAR2, ZMYND10, GON7, CLASRP, TAF4, WDR5, SNX24, LOC646012, E2F6, PPID, BMPR2, FPGS, TRIM11, ZNF2, TMEM62, VPS41, ZFYVE21, SPPL2B, BAG6, COX11, PROX1, PDCL3, TUBGCP3, ENSG00000253330,
EVI5, MOGAT3, CPA4, NT5DC4, NBPF19, WRAP73, ZC3H6, UFSP1, FBXL6, POLRMT, EED, SLC19A2, ENSG00000267676, RPS3, ENSG00000204685, ENSG00000186184, ZNF430, NAPB, PDCD6, LINC01426, SEMA4F, LINC03126, PLEKHG3, SLC10A3, CAPN10,
AL360012.1, OBSCN-AS1, RNVU1-34, SEC23A-AS1, XRCC3, AC004771.3, AL162595.2, TBC1D8, HEATR6, PLEKHM1P1, CTPS1, ARMH3, CEP135, GHITM, PPP1R11, SLC22A23, GPT, AGPAT1, C8orf33, PPP2R5E, FHAD1, COX5A, ENSG00000236519, HSPE1, CPNE1,
ENSG00000176124, U47924.2, FZD2, HACL1, PLCXD2, LARP7, EXOC4, ERCC5, CCDC25, COASY, KRT7-AS, RPL23AP79, LSM12, EEF2K, DDX47, NR1H3, ZNF862, TMC7, THAP5, DTL, ENSG00000272663, COX6CP5, CREBL2, ZNRF2, GUSBP5,
CCT6B, SMG8, H2AC11, HSPA9, SRRM3, EIF3B, CCNI, CDPF1, AD000671.3, WDR45, ITFG2-AS1, PDK4, ZC3H14, GLTPD2, PPP2R2D, GCN1, H3C12, TFEB, TMEM258, RPL30, GPR19, MORF4L1, PBX2, MYBL1, MSRB2,
UGCG, AP000894.4, AC067750.1, LINC02739, LINC00886, MAD2L2, ZC3HAV1L, INTS4, ENSG00000180385, ERICH6-AS1, OTUD6B-AS1, AC133919.2, YIPF4, PHETA1, CTPS2, SLC25A11, UBXN8, PPP2CB, LRRC9, TLCD3A, EMD, LOC124904154, FHIP2A, DPP9, UBA52,
AC087289.2, ZXDC, ENSG00000188459, NECTIN1, GLCCI1, DPM3, ENSG00000270562, MKRN2, HIGD1A, RNU1-6P, DOK4, JPX, ENSG00000227262, TMEM53, SVIL, APAF1, ZNHIT3, ENSG00000249378, MRPL27, H1-0, PRRC2A, PGGT1B, ENSG00000255339, LINC02048, APH1A,
PFKFB2, Z93241.1, DEF8, ENSG00000270332, ENSG00000267110, ALDH7A1, TRAPPC10, MCPH1, HIRA, MIR4290, TPI1P2, ENSG00000255966, CPLX2, ATP13A1, KRT18, EPB41, NWD1, CLCN3, ELP6, TMEM182, ZNF649, TAOK1, AP000769.2, CELF6, IFT38,
SGO2, MYO18A, HHATL, FITM2, ZNF326, ASAP2, TTC39C, KBTBD6-DT, GPATCH4, AC010325.2, CLCN6, RAVER1, ZNF519, NPHP3-ACAD11, AC104695.4, C4orf46, CLOCK, ENSG00000258620, WDR36, EPS15L1, ZNF282, GRHPR, TRIM52, MRPS27, SUPT6H,
PPT2, CCDC137, UPF3B, USP12, HNRNPAB, ARIH1, ENSG00000253320, MIR4754, POLR3G, ENSG00000251151, FCSK, MTMR12, NSRP1, ADAT3, ENSG00000227775, CEP128, RSRC2, ETF1, PSKH1, ZNF285, NEIL3, RRAS2, NOG, PHF21A, NAXE,
ENSG00000259354, TRIM25, RAB8B, SNORA16A, WDR76, GMCL1, ZNF579, THG1L, POLN, C17orf113, NT5C, NR2C1, CDC25B, FBXL19, FZR1, USP2, CENPS-CORT, INSR, CSF1, ZNF573, CDC16, EHBP1L1, PNMA1, PIN1-DT, ZMYM4,
AGMAT, PLPP6, ENSG00000270344, CARD19, PROSER1, ZBTB37, IFT74, IARS1, ENSG00000269476, WDR82, IQCE, SUCLG1, DNAJA2, ELK4, ENSG00000230201, NDUFA12, FAUP4, CSTF2, TRGV7, ENSG00000176933, BRD3OS, CHDH, SSTR5, GSE1, ZNF672,
H2AZ2-DT, TLE6, ENSG00000271616, ZNF526, LINC00933, AHSA1, RNU1-8P, ADK, RSL24D1, DEPDC1-AS1, IL17RC, ZNF248, LINC01829, PEX3, PLS3-AS1, FAM151B, G3BP2, ENSG00000279063, ATP6V1H, EIF4G2, MFF, RHOBTB2, ZFYVE28, SSB, LRFN4,
SH2B1, DIP2A, ENSG00000275198, PASK, BOD1, SNCAIP-AS3, FAM47E, MDC1, TLN2, PSME1, DNAJC16, ZNF808, ENSG00000249740, HLA-DMA, BOLA3, ZNF20, SLC25A17, ENSG00000273269, GPRASP3, ZNF395, NDUFB6, XRCC6, PIGZ, SIX4, LRRC45,
RNF4, LINC02614, DZIP3, PEX2, MPRIP, AP2B1, DIS3L2, ZNF30, UNC13A, HSPA1L, UBL5, RPS5, CNTD1, CBX2, LOC124904917, LMF2, ENSG00000260498, PPFIA3, LUC7L2, EXOC5, SNX14, SOX13, PSMC1, AC092119.2, FAM66B,
PGBD1, TSPAN17, MRPL19, TAOK3, ENSG00000238221, PTP4A2, AP000892.1, SLC2A11, LOC124902453, SNCG, KIAA1143, DMWD, ECHDC1, SCN4B, SGO1, MFSD12, NSDHL, GCHFR, ATM, BRSK1, RUSC2, ANAPC13, MAP2K2, ZNF224, PPM1A,
PTGS2, POGLUT2, MTMR9, IFT57, CHID1, GTF2E1, ENSG00000234811, IGF2BP2, GLS, NDFIP2, ZNF420, LMNB2, ASB7, LOC101928893, INTS9, KRIT1, BLOC1S4, NARS2, SIX5, ENSG00000279601, H2AZ2, RALGAPA1, PHACTR4, MAK16, BRD2,
ZNFX1, RRM1, TMEM179, AL157813.1, PSPH, AL392046.1, TTC23L-AS1, SRSF10, EYA3, DYM, MIF, TMEM184A, YOD1, SNORD45C, RFXANK, DCPH1, USP21, HMMR, H2BC13, AC103591.3, ITGA6, EMC4, ENSG00000271040, ENSG00000228624, ENSG00000256843,
ZNF90, ZNF56P, NOL6, RPS3A, LTN1, NEDD8-MDP1, DNAJC12, RCOR2, TRIB3, GATD3, HAUS5-DT, MIOS, TUBA1C, TASP1, AC079610.1, SMC1A, INTS1, LINC03009, COQ7, WDR83OS, ENSG00000269054, ENSG00000232909, ENSG00000259235, EOLA2-DT, GAS2L1,
TMEM179B, ZNF17, ZDHHC14, NADSYN1, AC008734.2, NDUFAF8, MIR3928, ENSG00000248993, NUP98, STIL, MAPK1IP1L, THAP7-AS1, UBALD2, U2AF2, MED28-DT, SUV39H2, MIRLET7I, CYBA, PSG8, CCHCR1, RHOT2, CELSR1, ZNF146, MRPL43, RPL38,
PYM1, BST2, ENSG00000266575, ENSG00000240875, PPP2R1A, WDR31, EHHADH, GET3, CBR4, POLR1H, ITGB2, TOP3A, POLD4, WTIP, ATF7, RNF166, TPT1, RPL10A, ENSG00000169084, IPO11, LOC101930100, GOLT1B, NUDCD3, SYNDIG1L, PLLP,
ENSG00000255663, CAV1, TTC41P, MAPT, GRSF1, SPINK9, NFYB, APBB3, SYNGR2, GOT1-DT, ENSG00000278388, VPS50, ASH1L, DDX23, ZNF548, ZNF449, PEX13, ZNF566, MED15, EEIG1, FAM120AOS, LGR5, ENSG00000257327, SLC25A12, SBDSP1,
DUSP9, CLU, XTBD1, CEBPA, CFAP99, THAP8, SNRPB, NNMT, NOCT, THAP7, SENP3, ENSG00000226200, ZBTB20, SNX25, RMRP, SLC16A1, TBC1D2, MVB12A, GOLGA8B, NRDC, BRMS1L, CDRT15P3, ZFAND2A, TCF7L2, CBX3P2,
PFKFB3, UBQLN4, LOC105377134, GPN1, TCF12, FABP5, AC022364.1, ENSG00000224358, ENSG00000272617, SLC35F6, LOC100996660, IL20RB, NIPAL1, NDUFS8, ENSG00000275386, CD2BP2, MGRN1, ANLN, GPR137, DEPDC7, ERBB3, MAP3K11, EMC3, INAVA, RRM2B,
CALML4, AVPI1, PGBD4, AK2, BAD, MIR320A, TCTN3, NCOR1, NDE1, LOC101926907, CES2, LINC00466, BRI3, RPF2, DMAC2, TMED2, RPLP0, UQCC3, FAM50B, ATP5PD, TRIM3, SNX29, LINC00680, ENSG00000245281, SLC23A2,
CPNE8, UFL1, SELENOK, CCDC191, AKAP11, SF3A1, PHTF1, PPP6R2, LINC00654, ENSG00000176700, NEDD8, OSER1-DT, WEE2-AS1, MAP3K6, SLC38A12, CARS2, PSTPIP1, BTBD2, VPS36, GOLGA3, API5, MRTFB, AC114271.1, CSTF1, ERCC6L2-AS1,
ENSG00000236008, CCT7, PLAG1, ABI1, EFCAB7, UTP14A, MAD1L1, AC018761.2, STAMBP, GABARAP, INPPL1, CC2D2A, ELOA-AS1, PKIG, SMC6, PRTG, ABI2, ID3, PIDD1, COA4, FLJ38576, CDC73, ELF2, ZFP1, SEC23A,
ENSG00000235497, SEPTIN7P13, CAPS2, PRSS16, B3GAT3, FAM135A, PAK1IP1, NEU3, NGRN, AC012306.2, OSMR, DFFB, TNPO2, ENSG00000259788, FXR1, GRIN2A, BCAP31, MSH5, MAPK6-DT, NDUFS7, OAT, POLR2H, MAPKAPK5-AS1, ENSG00000273297, TBCD,
RPL12, MESD, PFKM, ENSG00000181222, MRPL33, ARL1, DNPH1, CASKIN2, CDC40, RECQL, RPL12P25, SVIL-AS1, ISY1-RAB43, CDC25A, FAM149B1, KLHL17, GNB2, ENSG00000257921, MAP3K9, RHBDF2, UQCRFS1-DT, AP3B1, RBM39, UEVLD, RPGRIP1L,
ZGRF1, ENSG00000256591, MIR5091, CEP104, ZC3H7B, CCNL1, MPC1, HSP90B1, ARL4A, CD59, PHRF1, AL139288.1, ENSG00000253552, SHC2, DTYMK, MAEA, VPS37A, LAMP2, DLD, CRY1, GLRX2, DMTF1-AS1, EMSY-DT, HMBS, ARMCX5-GPRASP2,
MRPL38, RAPGEF2, ENSG00000176912, ENSG00000276805, CDH13-AS2, NLRX1, MTHFSD, SLF2, AC009509.2, AGPAT5, SELENOI, TTL, PSMD3, ENSG00000253582, VAPB, ANKRD36B, NOAZFP, KLHDC2, CDK8, RARS2, ESD, LATS2, KLHL11, AC233992.3, URB1,
AL583722.2, AL034374.1, EHMT1, ZNF445, GPD1L, ZNF410, SLC43A2, LINC02851, CCDC43, ZBTB11-AS1, ENSG00000267321, GLRX5, ENSG00000260031, MEN1, ENSG00000225446, PPP6R3, TMX1, RRAS, TRABD-AS1, ENSG00000253981, SSBP1, SMARCA5, PRDX5, EIF1AY, UBA1,
PARP3, METTL14, IFT56, TNS1, DUS4L, RCHY1, ZPR1, SLC25A28, NIPAL2, CLPTM1L, USP32, CSAG1, HEY2-AS1, UST, LOC102724594, SIRT1, RFWD3, ENSG00000251298, PFKFB4, TUT4, RPEL1, ZDHHC24, CDC37, SORL1, NPC2,
CCDC121, TAF2, PCLAF, INTS3, IGSF23, PABPN1, RN7SL1, UBXN2A, CDC42SE2, CERT1, ENSG00000230216, ENSG00000273004, MGAT4A, PRPF31, WDR25, DCDC1, FAM20A, SLC25A21, EPHA1, PRELID3B, DHX30, ENSG00000223635, TOLLIP-DT, GMDS, SLK,
CABLES2, POLR1B, RAB11A, IGF1R, CIAO2B, PTBP1, SKIL, USB1, PDE7B, KNSTRN, ABCF1, ATP5MK, PALB2, PLCG1, LINC02280, PSMD5, COX5B, FBXW5, YME1L1, TDRD7, BCKDK, RNF126, CHERP, SARM1, GTF2H3,
SHH, RAD9A, PDCL, SRCAP, RAB8A, KLRG1, SIX1, COPZ2, KPNA2, PACC1, TLL2, USP15, KBTBD11-OT1, SLC38A9, ENSG00000269388, ARHGAP11B-DT, AL355297.2, PRNP, RTRAF, KAT8, PPP1R2, DNAH10, FAM76B, GCLC, LOC100506474,
ENSG00000259943, EOLA2, ENSG00000216621, ACTN1, ANAPC11, POLH, PRPF4, PPP1R13B, ICAM3, CDHR3, MRPL15, SRSF11, PLOD2, HACL2, COX8A, LOC105371430, EEF1G, RXRA, DPH6-DT, AC125494.1, RRAGC-DT, CBY1, CCDC77, PANK1, SNX10-AS1,
SPIN2B, ENSG00000269755, FANCD2, AP3B2, STAU2-AS1, RAB12, DNTTIP2, PPARGC1A, H2BC17, P3H2, MYL12B, GADD45GIP1, ENSG00000257052, KCTD8, DBP, ETNK1, MIGA1, ICAM5, INIP, ENSG00000267036, MTRFR, TSLIG3B, ALAD, CCDC59, ZNF503-AS2,
ENTPD8, MRPL24, RNU5D-1, DTWD2, HTT, RPS26, ENSG00000237352, RPS28, PDIA4, ZNF765, PTCH1, CPB2, RAP2C-AS1, DNAL4, HCG20, TP53BP1, AVL9, CDKN3, UHRF1, RBM26, TOGARAM1, CEP57L1, HDAC2, ERVK3-1, TPCN2,
REPIN1, AC026191.1, HIC1, TUBGCP4, MPHOSPH10, AC004156.1, USO1, SRGAP3, EMC1-AS1, E2F2, TMBIM4, SLC67A2, BLM, AP001267.1, STXBP3, AKR1B1, ZNF691-DT, DQX1, MAP3K12, ENSG00000263809, RPS5P5, MB, RNF113A, GPATCH2L, HMOX2,
AP003068.1, PUS1, ZNF148, RPS27L, ZNF362, RNF139-DT, ZFP37, UMAD1, ABHD17B, NDUFA3, NBEAL1, SLC25A40, NUDT6, RIOX1, MFSD1, ANKS1A, DYNC2LI1, CLHC1, SLC9B1, ENSG00000279901, CA5A, MIR132, PIH1D2, MIR4458HG, BZW1,
YIPF5, FBXO6, RTN4, RYK, MGST2, CADM4, ACOT6, RNF8, HERC1, ANKHD1, ATP8B2, GLB1L, ING3, GPHRB, ZNF827, HERC3, RAP2A, SLC9A6, DCUN1D4, AC068389.2, CIPC, RHBDD1, HSPH1, TUBD1, ENSG00000257512,
TAF15, YTHDC1, ECI1, TMED4, C7orf25, DCTN4, AKAIN1, PEBP1, ZNF18, COPG1, COIL, EIF2S2, ENSG00000275646, ANXA1, SMARCD2, ENSG00000224535, RACGAP1, ENSG00000205464, UBLCP1, MIR99AHG, NGDN, ENSG00000233483, CASP2, KANSL3, MTMR4,
SIPA1L3, ENSG00000261147, KPNA6, AC027277.2, CDS2, RBL2, NCOA6, AC108488.1, CDC42, EDEM3, ACTR1B, BSDC1, PEX26, FBL, EML6, GIPC2, C1QBP, LYRM7, LINC02210, ACO2, HSP90AB1, SNX3, MAPKBP1, MINPP1, MORC2,
DHFR, ENSG00000196741, PROZ, LAMTOR5, ZBTB24, ZDHHC8, ZNF528-AS1, RNVU1-3, SYNJ2BP-COX16, KLF5, MIR100HG, SLC35A3, POLG, SLC38A7, ADAM17, MIR3180-4, CBX4, RALA, DNAJB12, RNF19A, CENPM, MTPAP, MOK, PEX11A, MIEN1,
PABPC4, ENSG00000270876, MED11, CCDC107, NUDT19, OLR1, TSPAN7, SCFD2, PLD6, OGFR-AS1, WDR26, ZRANB2-DT, ZNF766, TBL1X, FTO, KCTD16, SHC1, ZBTB41, APOA2, CYGB, AKAP2, MPND, KIF20A, OGDH, AL513211.1,
RPL15, NDUFAF5, CNOT6, CBFA2T2, PARP6, GLYATL1-AS1, INHA, RABL2A, KTI12, PPIH, JAML, SMG1P3, TPMT, FICD, CANT1, PGD, MIR6781, BASP1-AS1, POP4, TMEM9B, PPP1R15B, CRACR2B, ERLEC1, CFAP61, AL645939.4,
MRPL9, AC004231.3, ZNF394, ENSG00000235944, SRSF7, RPGR, RPA1, NOP2, MIR4757, IVNS1ABP, FRA10AC1, NDUFA6-DT, FAAP100, ENSG00000264187, BLMH, IPO13, CERCAM, RBM12B, DHRS12, CFAP298-TCP10L, ZNF468, DPY19L3-DT, FAM184A, SOX9-AS1, CBLL1,
AP001178.1, C22orf39, ERCC1, SLC22A4, AC023137.1, ENSG00000204860, NCDN, HAAO, TAF6, ENSG00000235280, LOC105373496, ORC6, ZNF775, RBM14-RBM4, ZNF155, FOXRED2, NCOA7, AC092941.2, PUS10, ENSG00000273171, NOM1, C4orf33, ENSG00000263884, BNIP2, RC3H1,
TAX1BP1, CEP295, PATJ, FASTK, ENSG00000262304, OGT, HCG15, ELP5, HEXIM2, GGACT, RGS3, ENSG00000261094, ELOVL7, NMU, AC137630.3, ENSG00000264404, MIR3661, WDR62, PICSAR, VARS2, PHC3, RETSAT, ENSG00000270177, UBE2B, SPTLC2,
BTD, ZNF843, FNDC3A, AP005137.2, KBTBD6, MAP3K9-DT, MAPDA, AZI2, ENSG00000263307, GLOD4, DCUN1D5, SMNDC1, PRKN, IGLV1-40, PELP1-DT, HHATL-AS1, CORO2A, PIK3C2A, AL359878.1, FABP3, ITSN1, U2AF1, RUSC1, ENSG00000198211, KLHL20,
RSPH1, IRAG1-AS1, MYPOP, CLK3, MAB21L3, RSRP1, SHOC2, PIGU, USP33, FANCB, SERTAD2, RNF227, GALNT10, SCARNA16, PPP1R9B, NUTF2, MOSPD3, DNA2, GRK6, ETV3, ZNF567, PPIC, PMM1, ATG3, RER1,
LONRF3, PKD2, MRGBP, MON2, RPUSD2, NBR2, SDK1, SCP2, ADAM11, NDUFB4P2, ADPGK-AS1, ENSG00000279925, KDM5B, GPR146, ENSG00000266824, KCNAB2, MIR6833, ZNF784, ZNF799, VBP1, SPTY2D1, MIR4512, TARBP2, C9orf85, PRORSD1P,
ZDHHC9, SNX5, SRP19, LRR1, SNORD26, SKAP2, ANKFY1, NCAPD2, ENSG00000261832, ENSG00000224032, RPS11, NAGPA, UBE2W, ZNF517, PCDHB2, SLC39A6, CYP2D6, KIN, BBS7-DT, ENSG00000255517, MRPL39, SACK1H, TMED7-TICAM2, H3-3B, SMAP2,
TMEM208, ADHFE1, ZNF629, LRBA, PPP2R1B, DENR, PDZK1IP1, AREL1, SNX11, BCKDHB, LPCAT4, PPP1R7, HP1BP3, RBM3, AC010907.2, MAP1B, ENSG00000233860, BEND6, MIER2, MRPS14, DDX50, LOC124902769, RNF146, RNF2, PPAN,
TMEM216, ARF1, NMT2, SLC35B3, NOXA1, HIPK3, TMEM50A, ENSG00000226242, AC091271.1, AP5M1, SMPD3, SAXO6, SNORD16, INO80D, FAM234B, AC114401.1, WDR83, RBM18, FCGRT, HSD17B6, RTKN, SESN1, TNFRSF10D, AC073046.1, RNF10,
NBPF3, ENSG00000280607, CEP250, RNF214, FABP5P3, AF213884.3, KANSL2, ZNF542P, ZNF276, GDI2, LDLR, ALPK1, ENSG00000272894, SRSF1, AL023806.1, ADNP2, NEK1, H6PD, LINC01716, ZFYVE19, ARID2, CTTNBP2NL, ANTKMT, AL390066.1, ABCF3,
MIR924HG, GTF3C1, METTL13, RBAK-RBAKDN, CFAP263, HMGXB3, LINC01350, PLK3, DDX1, UBA7, MIA3, SLC60A2-DT, NUCKS1, POC5, GALT, APOC2, MAN2A2, IGHMBP2, MIR4519, DESI1, AC026803.2, C3orf38, DDA1, FNBP1L, CIDEC,
NXT1, AL691403.2, PER2, ASL, HM13-IT1, SLC5A6, ENSG00000267751, UBASH3B, DCTD, AL353708.1, RAB28, COMMD10, FRG1-DT, RBM15B, GGA2, ZNF385A, METTL22, ORMDL3, MPLKIP, VAMP7, ENSG00000229498, REEP4, WDR54, OTUD1, ARHGEF1,
NUCLEOLIN, OCRL, DHCR24, XRCC5, DERL2, LINC02352, POLR1E, ZFAND5, SLC25A38, SLC13A5, ZNF787, ENSG00000236591, OXNAD1, RMDN3, CHLSN, GNS, FAM117A, ANKS3, TANK, AC017083.1, RAB14, SNORD84, FBRS, EYS, FAM47E-STBD1,
ENSG00000223797, AC078802.1, MUTYH, MAGIX, AC011468.5, ZBTB38, FOXN2, EXOC3, BZW1-AS1, MBTPS1, OBSL1, TMEM127, TMUB2, ENSG00000224616, PFDN6, SLC34A3, WDR53, ENSG00000234509, DCLRE1A, C1orf122, ST20, GOLT1A, ENSG00000252211, ZCCHC18, FAM171A2,
NT5C3A, AL008718.2, HSPA1A, PPA2, WASHC5, AJUBA, TRIM46, SLC5A2, C11orf86, ARPC4-TTLL3, CSE1L, TMEM250, SHCBP1, ZNF767P, FUS, ZNF770, COPB1, CREB3L2, SAP30-DT, AL359182.1, ENSG00000261439, AARSD1, HNRNPH2, PARP11, ADCK5,
CLNS1A, VEZF1, CUL5, DEPDC1B, AC092431.1, DDX56, CPT1B, AC243585.2, AC011466.1, C1orf56, TAF1B, MIR6077, NUP43, UBE2V1, NAB1, ZNF70, TSC22D1, FUZ, STIM2, WDR75, GADD45B, AC006238.1, SAR1A, LOC102724023, ENSG00000273596,
CFAP43, GLUD1P2, PSRC1, ENSG00000283627, CLP1, DDIT3, MRPL32, CYC1, AC012615.1, KIF12, NIFK-AS1, AGFG2, RPL13, AASS, H2BC8, FIRRE, ECHDC2, ARHGAP19, KIF15, MIR1250, SOS2, ENSG00000196605, AP3D1, UNC119, ENSG00000267852,
FOXRED1, NTAQ1, POLE4, ENSG00000225727, SAXO1, PBX3, ALG3, ZNF740, DUS2, PTOV1, WDR47, RSPH3, CCPG1, OTUD7B, DEXI, ATXN10, CCDC186, MYO7A, TGIF1, SCNN1A, TGFB1, ULK3, PIAS3, CRIM1-DT, UVRAG,
ACTB, RPL36A, SERPINH1, ENSG00000229862, FBLN1, SURF1, TLCD1, REXO5, VPS13C, AL031848.1, BORCS8, WNK1, CCDC150, GORAB, CYRIB, ENSG00000265257, RN7SK, PIK3R4, AC012313.7, CFAP298, H2AC8, SDC1, CSNK1G3, TRIM45, EFEMP2,
MXD4, ENSG00000277966, PTPN11, LNPK, PSMD7-DT, CNTROB, YIPF6, NKD1, RCBTB1, TLE3, TTTY14, ASB6, PPM1J, PTBP3, PACRG, SPATA33, RNASE11, HAGH, BTF3, ZNF436-AS1, AC009126.1, SF3A3, ENSG00000228933, DIABLO, FH,
SOAT1, DRC4, LRIF1, SEC61G, CAMKMT, RAB5A, SNORD2, SYF2, DENND4A, PWWP3A, ZNF669, MEF2A, TMEM253, GNPAT, FAF1, LYNX1, ENSG00000156273, TFF1, WDR27, NR4A1AS, ZUP1, CNOT12, TNS2-AS1, RUVBL1, PRH1-PRR4,
ZNF211, TM4SF19-AS1, MRPS2, ECE2, TRIM47, FAABTP, ZNF823, ZNF721, RPS17, AARS1, STX18, XPO4, ACTMAP, MIR4530, MSH5-SAPCD1, KMT5A, MTCL2, SMPD2, ALG13, ENSG00000162840, GINS2, ZNF623, ICAM1, CCNE2, CTDP1,
ZNF367, IL6R, TRGV9, MGA, HELQ, SOX18, TMEM68, MATCAP1, LIX1L-AS1, DTNBP1, SLC35B2, MIR616, EXTL3-AS1, LINC02889, TPM3, ENSG00000223653, VCP, SEPTIN7-DT, ZNF140, RAB4A-AS1, GTF2H2C, AL358472.4, LOC105377329, KDM3A, PIK3R3,
FUT4, ENSG00000244560, PPP1R9A, AC005779.2, HOXC-AS1, MHENCR, BICRAL, SP6, MFSD11, TMEM147-AS1, BBS5, ASB9, GIT1, EPB41L5, FAIM, PCID2, POLR3B, NOP9, ENSG00000281311, CPSF1, PNP, ENSG00000264575, TTC12-DT, AMMECR1L, ENSG00000237436,
GLE1, TUT7, CENPU, PSMD7, ZNF746, ACLY, PDGFA, ENSG00000237753, MED12L, WDR77, LOC124904242, ERICH1, SHTN1, SCARNA2, TMED8, ADGRL2, TEAD2, IRF2BP2, MCM5, AC119677.1, ABHD14A, FAM91A1, LRRK1, ENSG00000270604, ENSG00000235010,
HELB, NFKBIA, BSN-DT, ARSA, LLGL1, SLC27A5, TMEM254, ENSG00000168852, FABP1, PCSK4, SLC30A9, RN7SL160P, LINC03064, ENSG00000253720, LARS2, SMAD7, RRP7BP, F10, ENSG00000237021, FGF21, NEU4, RPS21-DT, PROSER3, ANTXR1, ENSG00000232334,
DNAJC25-GNG10, SLC31A1, LYSMD4, AC128709.1, TMT1B, SHANK2, INPP5D, SLC25A14, ENSG00000279140, SLC30A1, ENSG00000267858, SDF4, MROH7-TTC4, LOC124900322, DEAF1, PPP1R42, DDI2, ATXN2, AKIRIN2, HDAC5, TFR2, STRAP, GPS2, AC068724.1, COMMD8,
DNAJA3, EXOSC5, ACOT8, RNU5B-1, TAF1A, MAPK7, STT3B, ENSG00000233806, G6PD, AC007663.3, CAND1, EWSAT1, MMEL1-AS1, TATDN1, KLHL32, AL139424.1, ANKRD23, ACAP2, AIMP1, SET, SELENBP1, ENSG00000260729, CCNB1IP1, KLHDC9, EME1,
ENSG00000239332, TRIM26, CCDC102B, USP34, TDRP, ZFYVE27, HMGN4, MRPL48, SMAD3, CLTB, NDUFA2, LOC124903931, PLRG1, CCDC14, BCL9, ALOXE3, NEDD4, CAMSAP1, DONSON, ENSG00000248925, COPS7B, CREBRF, DYNLT2B, RAF1, FLNC-AS1,
CCSAP, YJU2B, LRRC27, TUBGCP6, DNAAF1, ZNF687-AS1, NDEL1, STAG3L5P, PHF20L1, C5AR1, IPO9-AS1, TECPR1, RPS6KL1, CIAO3, ENSG00000283619, OR7E14P, ZNF772, PPP3CB, HINT2, ENSG00000224579, AL161937.1, CCDC90B, MGMT, COPB2, RN7SKP175,
RSU1, PDGFB, C6orf47, NAA40, WASL, BUD13-DT, RNVU1-19, FUBP1, PFN2, TMEM116, AL390294.1, NXT2, PMS2CL, GUSBP1, ARHGEF18, SYTL1, RBBP5, PAK4, KRTDAP, PRCC, APOL1, PODXL2, RABGAP1, NIBAN2, EIF3L,
PIK3CB, TNKS, SYT8, SCAT1, SARNP, ACTR10, AC100791.2, GTF3A, JOSD2, NUMA1, USP53, ANKRD36C, RPP21, NUP93-DT, ENSG00000269303, HIBCH, NMRAL2P, NR3C1, RARG, PPP2R5A, CFAP184, SCML1, ENSG00000251445, TRIM24, AL157400.3,
CXCL12, FAM13A, DRC8, HCFC2, LOC101927687, MTMR2, IGFLR1, ENSG00000263370, DNAJC30, HIPK1, RANBP3-DT, IRF2BPL, TMEM42, AC092117.1, ZNF75D, BTBD7, PROCA1, SDCBP, ENSG00000235354, LOC124900399, AC126696.1, TADA3, TOMM7, ATAD3A, GALNT4,
ENSG00000204709, PTGES3L-AARSD1, SLC33A1, HDDC3, RPL17-C18orf32, ENSG00000266929, RAD23B, ENSG00000272677, ENSG00000276141, SLC40A1, PHB2, SPRED1, SLC12A8, FSIP1, SLC71A2, Z97653.1, IBA57, MRPL1, NXPH4, SLC35A2, LINC02722, AC090607.5, ZNF133, LOC124904795, PDHB,
AC008735.2, BTBD1, KCTD9, MED4, DDO, SRSF2, TNRC6B, CEP72, BCL9L, KAT6A, HMGB2, SEC1P, ZNF860, TTC36-AS1, ADAP2, KDM4C, CCDC82, SNRNP48, TRIP13, ENSG00000257155, THAP2, GYS1, MARCHF6, AC119427.1, EXTL2,
DSEL-AS1, SLC35A4, ANKRD34A, EXTL3, CAPRIN2, MIR760, RAB11B, LMTK2, SERPINF1, SLC38A4, RPL22, TPTE2-AS1, DRAM1, ENSG00000249240, ENSG00000256100, WNT3, MTHFD2L, NANP, CCDC40, THAP6, SHPRH, MIPEPP3, ENSG00000261522, ENSG00000224093, ACSL6,
ZRANB2, AC026316.2, KCMF1, EPS15, CAPRIN1, ENSG00000226330, HSPB9, PPFIBP1, TMEM214, ZNF181, PPP2CA, SNRPD2, TRNP1, GARNL3, SMIM20, ATP5MG, RAPGEF5, EEF1E1, XRRA1, PRRG2, GTF2E2, ZBED5, ERH, RELCH, MMP15,
SLC60A1, NUDT2, CHP1, MIXL1, PTK6, DDX41, ENSG00000256966, MAPK8IP2, TMEM79, AC005736.2, NSMCE1-DT, SENP2, RPS19, ZNF714, STAG3, MAN1B1-DT, PSMA1, TMEM98, FBXO27, ESYT2, VPS25, CLN8-AS1, ADAMTS6, CMTR2, JRKL,
STAG3L4, H2BC15, SELENOO, SKI, LIG1, TIMM23, RPL14, SREBF2, DHX15, CA14, C6orf120, ENSG00000273184, EIF2AK1, SF3B2, BDP1, SAT2, MED13, STAP2, CNOT4, SUOX, AC010997.3, H2BC21, RNU5F-1, C6orf52, ANO10,
DCUN1D3, WRAP53, KPNA4, ATP11B, TRIM21, ENSG00000273025, LSM11, RPAP1, DNAJB4, TVP23C-CDRT4, WDR33, SDF2, ZNF3, JMY, DDX39B, RSPH1-DT, FEZF1, GPI, ENSG00000111671, LOC107986277, RHOA, UNK, ST13, AC022146.2, YWHAG,
LRRC41, RALY, CHKB-DT, HGH1, NGEF, EID2B, RNASEH1-DT, SPRING1, EIF4H, AC134772.1, SEC61B, SNX18, LSG1, FLNB, NFE2L2, DNASE1L1, GLMP, C9orf40, FAM3A, CASC11, RINT1, ZNF821, C5orf63, ANKRD26, AC084018.1,
RXRB, CD55, FAM111A, CD37, SERBP1, ZCCHC2, NBPF9, SPOP, ARHGAP45, HUWE1, SEPTIN2, FAN1, GIPC1, TMX3, CTDSP2, ATP5MC2, FGD3, ENSG00000203706, MED29, ENSG00000283245, ZSCAN32, RAB30-DT, TXN2, ERMARD, DUSP10,
AXDND1, RNPC3, LRRC1, PPP1R15A, KAT6B, RAMAC, PPP1R35, AC254629.1, HSBP1, AL035427.1, PSMG2, WAPL, MYLIP, LOC100505985, PHKG1, EEF1A1, DLG3, TBX10, MIR17HG, CCNJ, FAHD2A, SYN3, ENSG00000227790, NRN1L, ETFDH,
RHEBL1, TOMM20, HSPA14, AFG2A, MARCHF3, NFAT5, ZNF26, MIR31HG, STUB1-DT, ZNF574, PPP1R13L, PLSCR3, PRR11, ZKSCAN1, RNF7, PIKFYVE, MED20, CSTF3-DT, CDK2AP1, TMED7, PLGRKT, CFAP97P1, LYPLA1, CEPT1, ING5,
CEP55, RN7SL653P, FAM222B, ENSG00000116957, LINC00052, KLC2, RAB10, AC010761.6, ASNS, FAM21EP, PCNX4-DT, SEPTIN9, ENOX2, C16orf95-DT, PRR14, ENSG00000226239, DHX33, SUPT5H, RBM34, LOC105372165, LEPROTL1, LTAP1, ZNF800, SNORD12C, DRC3,
PRRC2B, ZNF396, HOGA1, FDPS, PTPRN, RBM4B, ENSG00000221990, INVS, NSD2, SSBP4, ATG10, ATG2A, TEDC1, KCNQ2, PCBD2, DENND3, ERG28, GNAS, MIR4437, ALDH1B1, NIPBL, TLCD5, ANAPC2, UXS1, EIF3A,
KCNIP2-AS1, LAPTM4B, PPAN-P2RY11, CUTC, ENSG00000215158, TMEM181, NDC1, KHDC4, ENSG00000235084, CEP83-DT, UBE2V2, CCDC124, LYRM9, ZMYM2, RBBP8, PIGS, ALG1, SAE1, ALPL, PTP4A3, TCEAL9, AL136982.7, EIF4G1, TSPAN6, DNAAF9,
ENSG00000259522, GON4L, MISO1, AKT2, RHOG, RRP8, ENSG00000242242, SLC16A3, AGPS, Z98752.4, RNASEH2B, CRADD, KLLN, ENSG00000230021, FUNDC1, TARS2, MYNN, AC074050.2, ATP6V0D1, HID1, DAPK3, ASF1A, PHF7, MIR4435-2HG, TIGAR,
HDAC1, PPARG, NIF3L1, EIF2A, SIKE1, BCL7C, NUP42, ZNF678, TGDS, ENSG00000263212, MIR191, NARF, SMIM30, JRK, ENSG00000268744, ANGEL2, OGDHL, DDX59, DNAJC9, ENSG00000181741, RLIM, SF1, AC027644.3, E2F1, ENSG00000213204,
TIRAP, NPW, TTLL12, NT5DC3, PPP1R12B, C14orf119, AOPEP, ENSG00000260678, CORO7-PAM16, MED23, AC005332.1, ENSG00000278013, CCT3, PTP4A1, KBTBD7, TMEM109, SCG3, TMEM168, AC010976.1, SPEN, ENSG00000273129, ENSG00000256594, BOLA1, DNAH2, ADGRE3,
ENSG00000238045, TMA16, MT-CO3, GPC2, CHCHD1, CYBC1, ENAH, CYB5R4, C19orf47, GSTM3, FZD4, UBE2T, SDE2, PPHLN1, ZNF235, IL40, LINC02983, AL645941.1, BRICD5, ENSG00000111850, POM121, NMRK1, EPHA2, CDCA3, MRPS21,
ENSG00000254483, FRAT1, FADS3, SKA1, ENSG00000259474, ZNF426, GPR162, SPRED2, AL359710.1, SEC24B-AS1, DHX16, ENSG00000259053, LCLAT1, ENSG00000213228, CAB39, PHYH, ENSG00000249572, RPL3, TTYH2, MIR5689HG, OSBP2, BUB1, SCMH1-DT, ZNF583, NDUFV1,
ATF5, ARHGEF16, PHF1, RAD54L, GNPNAT1, JUP, ENSG00000248092, GPT2, TRAPPC9, PRAME, MKI67, SUDS3, SLC12A9, C4orf36, BATF3, AC026202.2, APRT, SIGMAR1, ENSG00000227540, ALCAM, ZNF597, TTLL5, LRRIQ1, INSIG2, PTK2,
EFNA3, ITGB8, SNTG1, ENSG00000272888, RNA5SP471, TBC1D14, IER3, CCDC171, MIR4665, CKS1B, FHL2, MALAT1, TRIM44, ZNF674, CDC37L1, ENSG00000246250, DHRS4, MOB1A, PRUNE2, GLRX, ALG12, FKBP15, TMC1, PARK7, HPCAL1,
HSPA13, ZDHHC3, PSORS1C1, THUMPD3, ZNF175, JPT2, DPH6, LSP1P4, ANKHD1-EIF4EBP3, ADNP, ZNF496, PPT1, CDKL1, EXOC7, GKAP1, MPDU1, RPUSD3, ZMAT5, ENSG00000267228, SFR1, SORD2P, ENSG00000240063, SPOCK2, RPS25, TAB1,
TNNT1, ENSG00000268858, TAF1, POLR3A, RHBDD2, PCCB, MSH2, C19orf48P, ARL17A, NPEPPSP1, ENSG00000203546, ENSG00000255236, CPTP, THAP9-AS1, WASF1, CSNK2A2, EGLN3, ZNF337-AS1, ZNF658, ZDHHC16, AP1AR, LIN7C, RN7SL444P, PRMT1, LINC02275,
AC010761.5, EXOSC8, OSBPL10, NEK7, BCAS4, CYB5R5, PLA2G15, TMEM175, CDK6, KGD4, MSLN, ENSG00000279886, MAML2, ARMC6, ENSG00000248101, NUS1, NFKB2, ZNF724, PSMA2, C17orf67, DUT, EIF1AD, PSMD14, SLC23A1, RN7SL521P,
MRPL12, GNG4, CHAC1, AUH, PDE9A, SFT2D3, VMP1, SHLD2, SMAD5, ENSG00000258677, CNDP2, UBN2, ATN1, AQR, PDE4DIPP6, JAK3, RCE1, IFI16, ENSG00000228782, CINP, SNAI3-AS1, SSX2IP, LINC00937, LAMA3, MTRF1,
C2orf69, NFKBID, DDX19A, AL731684.1, HADH, CRTC3-AS1, MNAT1, YWHAQ, AC134682.1, ID2-AS1, AC087164.1, KMT2C, TMEM115, COX14, TSNARE1, VWA5A, PRKD2, LINC00102, CCDC192, ZNF292, TTF1, CLK1, HSPA5-DT, ENSG00000283064, MZF1,
DNPEP-AS1, NOC3L, PRSS35, ANKAR, ENSG00000260806, ENSG00000263934, RNU6-841P, RPL4, LYPLA2, PMS2P3, COX17, KIF3B, WHAMM, ARMC5, SLC36A1, ARID5B, NFKBIZ, ZNF45, UBE2A, PLS3, ZC3H4, ENSG00000245322, MYO19, FBXO3, ANKRD40,
SLC19A1, RABEP1, RAB40C, NCKAP1, ENSG00000214900, DGKA, CCNO, MFN1, RTF1, HSPB1, ENSG00000280161, CHCHD10, FBXW2, SLC4A11, TNFAIP2, ZNF563, XPR1, ZNF644, CHILL1, RCC2, ZSCAN21, CCDC22, ZNF28, IQCH-AS1, NFYC,
ZNF782, NUP153, VIRMA-DT, ENSG00000274605, ETFRF1, ABLIM2, PDZD7, COG2, RAB1A, SNX1, RUSF1-DT, NPR3, SERPINE1, RBM12, TMEM135, TBC1D17, EFNB1, CDH23, ENSG00000241146, KDM4A, STK33, GPATCH11, SSR2, GGT6, BCL2L13,
AL359258.2, RNA5SP146, HRH1, PDE4A, EXO5, ITGB4, B4GALT3, MIR4999, TRPC7, EIF2B2, SACM1L, CCDC57, TCFL5, SLC6A12, PPP1R14B, MED19, ZNF324, GTPBP4, CTNND1, RPTOR, PANK4, ZBTB34, THRAP3, RNF6, RNF167,
ZKSCAN4, YEATS2, RPSAP65, LCMT2, NAT8, AL139384.2, CCDC66, ATP5PF, LRRFIP2, VPS37B, SMURF2, HTT-AS, KDM5D, PIPOX, ABHD14A-ACY1, HVCN1, FOXA3, RGL2, C1GALT1, IRF2, ENSG00000283580, CRNKL1, COQ3, ENSG00000205534, OTUB1,
KICS2, ENSG00000228144, HNRNPD, NKIRAS1, PCGF2, ZNF844, MAP3K8, STKLD1, APPL2, ENSG00000254678, ENSG00000271741, NAXD, ENSG00000249494, CCNO-DT, TMEM184C, RPL11, TRMT61B, UBC, TSC22D2, C8G, ZNHIT2, NECAP1, POLB, ANKLE2, SBNO1-AS1,
MGAT5, CASTOR3P, SNRNP35, SLC25A5P5, GTPBP2, TM7SF3, PYCR2, CNTNAP2, SYNGAP1, RB1, GFM2, ZBTB45, EPM2A-DT, CUL4B, QARS1, PRPSAP2, ENSG00000282827, RPS24, AC114730.1, C1D, ENSG00000276302, MICU3, AP4S1, KDM5A, NCOA3,
NUDT22, AL513320.1, KIFC1, AC027682.6, HCG27, AL355490.2, P2RX6, GTF2IRD1P1, ENSG00000261553, FAM237A, CYP1A1, POMT2, LINC01549, PFDN1, SH3BP4, FDX2, CCNT2, HACD1, DDB2, PARD6B, ENSG00000281010, PLCG1-AS1, TRAPPC3, SLC37A4, SRRM2-AS1,
ENSG00000271888, NOLC1, SNX9, LINC01775, RNPC3-DT, ARMC2, SDHB, ENSG00000250362, CARF, TGILR, MON1A, LOC105374308, HIF1AN, MIR3913-1, ENSG00000260219, PRELID2, ENSG00000224647, DNAJC8, VMA12, MTMR1, ABCA5, ENSG00000231170, PRPF6, RGS14, HILPDA,
ZFAND3, TMEM107, TBC1D4, RTCA, CAPZA1, METTL21A, PIN1, ENSG00000237945, DNAJC28, C22orf23, SPTAN1, ATXN1L, SLC6A4, ENSG00000253702, ANGEL1, LATS1, UNC13B, PGAP3, SPHK1, PBRM1, NFE2L3, LINC00620, FERRY3, SRP72, LAD1,
NTMT1, KXD1, MAG, PAPOLA, ENSG00000272086, CLSPN, SERINC4, VAPA, FOXD3-AS1, CPAP, PRPF3, NCK1-DT, RTCB, ANXA2, PARD3, OLFM1, NABP1, ENSG00000266202, GIT2, ENSG00000246560, MARCHF5, LACC1, C19orf44, ENSG00000233780, NOL9,
PLEKHG2, CCP110, LMO7, NDUFS5, PTPN4, METTL1, ECI2, KCNK12, AC079447.1, GAK, RNU6-8, ZNF441, ENSG00000260519, ENSG00000256206, ELOB, AL391069.3, KANTR, LRRC8E, CES1, RAI14, PURA, PPP1R12C, ABCF2, FAT3, GGPS1,
PIGW, PYROXD1, RECQL4, KRABD3, TMEM242, RN7SL832P, ENSG00000246334, CTXN2, CCZ1, SLC61A1, PITPNA-AS1, RBKS, MRPL18, VPS26B, SP8, ENSG00000258527, ASIC3, DAGLB, FGD5-AS1, BCL2L12, ZNF143-AS1, ZSWIM7, AC068205.2, ENSG00000249898, CLN3,
AC073263.2, TENT2, ZCCHC9, PEX6, GFOD2, DCTN1, HOXA6, C1orf220, RMP64, ZNF580, ZNF570, AC009097.4, PAK2, SART3, VPS33A, ENSG00000253695, DGKZ, SYVN1, NSFL1C, CRIM1, GPR199P, ZNF841, ENSG00000280303, HNRNPA1, NPAT,
LIPT2, ENSG00000246889, MARS1, NANS, LOC100128362, PNO1, ZNF169, ENSG00000279362, STAT1, TMEM217, RNF130, TPM4, PDXK, ENSG00000269546, SGMS1, APMAP, PTEN, TRAF7, WNT2B, MIR1538, ATRAID, ENSG00000256646, ZNF286A, RHBDF1, ENSG00000263020
